metanephric glomerular endothelium development
Mus musculus, Gene Ontology annotations

The process whose specific outcome is the progression of the metanephric glomerular endothelium over time, from its formation to the mature structure. The metanephric glomerular endothelium is an epithelial tissue that covers the internal surfaces of the glomerulus of the metanephros.

Identifier: GO:0072264
Parent terms: is a glomerular endothelium development; is a metanephric glomerular epithelium development; part of metanephric glomerulus vasculature development
Aspect: biological process
Evidence codes: IEP expression pattern

Genes annotated directly (1):
- Pdgfb (platelet derived growth factor subunit B): involved in, IEP PMID:9693135
